nucleotide-excision repair factor 3 complex
Gallus gallus, Gene Ontology annotations

One of several protein complexes involved in nucleotide-excision repair; possesses endodeoxynuclease and DNA helicase activities. In S. cerevisiae, it is composed of Rad2p and the core TFIIH-Ssl2p complex (core TFIIH is composed of Rad3p, Tfb1p, Tfb2p, Ssl1p, Tfb4p and Tfb5p. Note that Ssl2p is also called Rad25p).

Identifier: GO:0000112
Synonyms: NEF3 complex
Parent terms: is a nucleotide-excision repair complex
Aspect: cellular component
Evidence codes: IBA biological aspect of ancestor

Genes annotated directly (2):
- ERCC5 (ERCC excision repair 5, endonuclease): part of, IBA
- ERCC3 (ERCC excision repair 3, TFIIH core complex helicase subunit): part of, IBA
